Transcription factor: Smad3 (SMAD family member 3)
Organism: Mus musculus
Source: UniBind robust binding sites (part 4 of 4)
Method: ChIP-seq peaks with a well-placed motif match, within 1000 bases of a transcription start site; from most of the collection's experiments

Genes with a site, most supported first, continued:
ENSMUSG00000085337, Son, Gart, Itsn1, Cryzl1, Mrps6, Slc5a3, Gm49711, Hlcs, Ets2, Mx2, Tfb1m, 1700102H20Rik, Arid1b, Zdhhc14, Tulp4, Dynlt1f, Rnaset2b, Gm49721, T2, Qki, Acat2, Wtap, Pdcd2, Rgmb,
Gm5165, Fpr1, Vmn1r228, Gm49761, Ppp2r1a, Zfp160, Zfp52, Zfp983, ENSMUSG00000117070, Zfp760, Zfp945, Zfp213, Tnfrsf12a, Flywch1, Gm16275, Prss27, Pdpk1, Pgp, Pkd1, Rps2, Snora64, Snora78, ENSMUSG00000090101, Ndufb10, Hagh,
Mapk8ip3, Ift140, Cramp1, Telo2, Ube2i, Lmf1, Ciao3, Antkmt, Stub1, Wdr90, Mettl26, Pigq, Rab11fip3, Nme4, ENSMUSG00000049124, Axin1, Fam234a, Dusp1, Gm50295, Rps10, ENSMUSG00000087387, Gm49804, Gm49874, ENSMUSG00000066170, ENSMUSG00000097714,
Brpf3, Cdkn1a, ENSMUSG00000117050, Mtch1, Rnf8, ENSMUSG00000098374, ENSMUSG00000117376, Cmtr1, Glo1, ENSMUSG00000089622, ENSMUSG00000093323, Gm50455, U2af1, Pdxk-ps, Wiz, ENSMUSG00000084600, Zfp870, Cyp4f13, Marchf2, Ndufa7, Rps28, Cd320, Hsd17b8, Col11a2, Tap1,
Psmb9, Gm20496, Gpsm3, Dxo, Whr1, Snord52, Lsm2, ENSMUSG00000073415, Msh5, Ly6g6e, Abhd16a, Ly6g5b, Tnf, Gm16181, H2-Q6, Cchcr1, Tcf19, Ddr1, ENSMUSG00000086867, Tubb5, ENSMUSG00000087443, Dhx16, ENSMUSG00000092368, H2-T13, H2-T10,
ENSMUSG00000092277, Gm20452, H2-M6-ps, H2-M3, Or14q1-ps1, Cd2ap, Tnfrsf21, Runx2, ENSMUSG00000073394, Supt3, Cdc5l, B230354K17Rik, Aars2, Slc29a1, Mad2l1bp, Gtpbp2, Tjap1, Dnph1, Klc4, Mrpl2, Mea1, Klhdc3, Pex39, Tbcc, AI661453,
Cimip3, Tfeb, n-R5s28, Trem4, Treml4, Treml6, Zfp959, Zfp119b, Yju2, Gm16712, Mydgf, Kdm4b, Mir6977, Ndufa11, Vmac, Mllt1, Clpp, Khsrp, Tubb4a, Trip10, Txndc2, Ppp4r1, Ralbp1, Gm49871, ENSMUSG00000117335,
Ndufv2, Washc1, Rab12, Arhgap28, Zbtb14, ENSMUSG00000117069, ENSMUSG00000097282, Gm9320, Smchd1, Lclat1, Memo1, Dpy30, Spast, Fam98a, Qpct, Cdc42ep3, Gm17315, Atl2, Sos1, Map4k3, ENSMUSG00000054957, Pkdcc, Eml4, Haao, Epas1,
Ttc7, 4833418N02Rik, Calm2, Gm30794, ENSMUSG00000117414, Msh2, Mettl4, 2700099C18Rik, Bambi, Gm7400, Map3k8, 4833419F23Rik, Gm50096, Mtpap, Arhgap12, Mpp7, Rock1, Snrpd1, Rbbp8, Gm50069, Npc1, Ss18, B4galt6, Rnf138, Slc39a6,
Elp2, Pik3c3, Slc25a46, ENSMUSG00000092124, Ammecr1l, Ercc3, Gypc, Kdm3b, Egr1, Hspa9, Sting1, Ube2d2a, Gm41693, Pura, Cystm1, Gm50199, Ankhd1, Ndufa2, Ik, Taf7, Hdac3, Rell2, Rnf14, Ndfip1, Arhgap26,
ENSMUSG00000118117, Ticam2, Srfbp1, Gm33732, Gm50365, Gm4221, C330018D20Rik, Rbm22, Tcof1, ENSMUSG00000093026, Mir378a, Ppargc1b, Pcyox1l, Fbxo38, Spink10, Fech, Pmaip1, Cidea, B430212C06Rik, Afg3l2, ENSMUSG00000117891, Poli, Mbd2, Gm17943, Ska1,
Mbd1, Gm23301, BC031181, Gm50313, Ctif, ENSMUSG00000118004, Ark2n, ENSMUSG00000056682, Atp5f1a, Haus1, Slc14a1, Nfatc1, Atp9b, Mbp, 4930445N18Rik, Gm50419, Zfp407, ENSMUSG00000089744, Tmx3, Mrpl21, Ighmbp2, Kmt5b, Gm16312, Pitpnm1, ENSMUSG00000097233,
Tbc1d10c, Ppp1ca, Gm50251, Gm50230, Rad9a, Gm30082, Ssh3, Rbm4b, B4gat1, Gm50388, Rab1b, Klc2, ENSMUSG00000117710, Sart1, ENSMUSG00000117959, Drap1, AI837181, Efemp2, Kat5, Znrd2, Gm50387, Ltbp3, ENSMUSG00000043488, Neat1, ENSMUSG00000098974,
ENSMUSG00000098986, Frmd8, Syvn1, Znhit2, Cdca5, Zfpl1, Sac3d1, Arl2, Batf2, Gm50198, Men1, Rps6ka4, Catsperz, Plcb3, Fkbp2, Vegfb, Mark2, Atl3, Plaat3, 9830166K06Rik, Gm25894, Stx5a, Tex54, Tmem223, Taf6l,
Bscl2, Snora57, 1810009A15Rik, Mir5136, Gm49416, Ganab, Eml3, Rom1, Mta2, ENSMUSG00000114220, Tut1, Asrgl1, ENSMUSG00000024658, Fads1, Sdhaf2, Cpsf7, Tmem138, Cyb561a3, Ddb1, Tkfc, Pepf, Ccdc86, Gm28935, Ms4a4a, ENSMUSG00000099757,
Ms4a6b, Mrpl16, Tle4, Vps13a, ENSMUSG00000046388, Foxb2, Rfk, Ostf1, Nmrk1, Gm50310, Pabir1, Dock8, Cd274, Ric1, A930007I19Rik, Brd10, Gm50373, Ranbp6, Prkg1, Sgms1os1, Minpp1, Gm54639, Papss2, Atad1, Rnls,
Gm50239, Fas, Lipa, Ifit1bl1, Kif20b, Gm47735, Tnks2, Fgfbp3, Btaf1, Marchf5, Kif11, Exoc6, Fra10ac1, Noc3l, Aldh18a1, Gm27042, Ccnj, Zfp518a, Mir8092, Tm9sf3, Frat2, Rrp12, Zdhhc16, Exosc1, Avpi1,
R3hcc1l, Gm16541, Got1, Entpd7, 4933403J19Rik, Chuk, Bloc1s2, Scd2, Gm50334, Hif1an, Btrc, ENSMUSG00000114673, Poll, Dpcd, Npm3, Gm15491, Hps6, Pprc1, Fbxl15, Cuedc2, 2310034G01Rik, Trim8, Arl3, Sfxn2, Pdcd11,
Atp5mk, Neurl1a, Stn1, Sfr1, Gsto2, Xpnpep1, Gm30381, Smc3, Gm50402, Gm16299, Gpam, ENSMUSG00000118099, Acsl5, Tcf7l2, Adrb1, Ablim1, Trub1, Atrnl1, Eno4, Shtn1, Eif3a, Dennd10, Zfp950, Csf2ra, Rpp38,
Phyh, Optn, Gm13391, Taf3, ENSMUSG00000103570, Gm37520, Gm13291, ENSMUSG00000103321, Il2ra, Stam, Stamos, Mrc1, Cacnb2, ENSMUSG00000075525, Mllt10, Gm25147, Commd3, Msrb2, Arhgap21, Gm13375, Spopl, Hnmt, Gm53031, Nelfb, Tubb4b,
Man1b1, Dpp7, Bmyc, Camsap1, Gpsm1, Dnlz, ENSMUSG00000086779, Pmpca, Entr1, Inpp5e, Notch1, Egfl7, Gm20532, Snhg7os, Surf4, Stkld1, Mymk, Brd3os, Brd3, Ttf1, Med27, Slc27a4, Cercam, Odf2, Gle1,
Sptan1, Zdhhc12, Kyat1, Phyhd1, Cstad, Tor1a, Fnbp1, Gpr107, D330023K18Rik, Exosc2, Abl1, Gm13427, LOC139307843, Golga2, Swi5, Eeig1, Cdk9, Mir2861, Mir3960, Stxbp1, ENSMUSG00000085397, Niban2, Gm13523, Rpl12, Slc2a8,
Zbtb34, Gapvd1, Fbxw2, Psmd5, Gsn, Pdcl, Lhx2, ENSMUSG00000082508, ENSMUSG00000085201, Rpl35, Scai, Epc2, Arl5a, A430018G15Rik, Stam2, Gm13551, Marchf7, Psmd14, Galnt3, Gm28638, Mettl5, ENSMUSG00000085735, Gorasp2, Gm26558, Gm13632,
Slc25a12, ENSMUSG00000084794, Itga6, Pdk1, Sp3os, Agps, Prkra, Plekha3, Gm22606, Nup35, Gm13686, Gm13684, Ctnnd1, Selenoh, Zdhhc5, Clp1, Or4x6, Ptprj, Fnbp4, Psmc3, Gm13778, Nr1h3, Acp2, ENSMUSG00000086206, Arfgap2,
Chrm4, ENSMUSG00000087018, Slc35c1, Prdm11, Hsd17b12, Api5, Iftap, Traf6, Prr5l, ENSMUSG00000085110, Gm13872, Cat, Fbxo3, 4931422A03Rik, A930018P22Rik, Hipk3, Eif3m, Dnajc24, ENSMUSG00000074981, Lin7c, Lpcat4, Slc12a6, ENSMUSG00000096764, Emc4, Zfp770,
Thbs1, Gm13986, Srp14, Bub1b, Plcb2, Ccdc9b, Knstrn, Bahd1, Knl1, Rad51, Rmdn3, Dnajc17, Zfyve19, Mga, Gm28042, ENSMUSG00000087458, Jmjd7, Vps39, Snap23, Haus2, Lrrc57, Stard9, Tmem62, ENSMUSG00000105465, Zscan29,
Ppip5k1, Wdr76, Mfap1a, Sord, Shf, Slc28a2, Gatm, Bloc1s6, Bloc1s6os, Dut, Secisbp2l, Slc27a2, Blvra, Snrnp200, 1810024B03Rik, Astl, Gm14009, Gm29010, Gm14011, Zc3h6, Gm10762, Polr1b, Il1a, Gm25703, ENSMUSG00000081888,
Stk35, Snrpb, Nop56, Idh3b, Ptpra, Ubox5, Fastkd5, Slc4a11, Cds2, Crls1, Gm14104, Snrpb2, Gm5535, Zfp133-ps, Polr3f, Dzank1, Gm11759, ENSMUSG00000083014, Kiz, Nxt1, Gzf1, Napb, Cst7, Apmap, Entpd6,
Nanp, Nsfl1c, Sdcbp2, Angpt4, Id1, Ttll9, Pdrg1, Commd7, Pxmp4, Gm14215, Dynlrb1, Trp53inp2, Acss2, Gm20637, Edem2, Procr, Eif6, Gm16098, Cpne1, Rbm12, Gm28036, Rbm39, Gm14173, ENSMUSG00000076230, Dsn1,
Src, Ctnnbl1, Tti1, Rprd1b, Tgm2, Gm14202, Ppp1r16b, Dhx35, Srsf6, Sgk2, Ift52, Tox2, Tomm34, ENSMUSG00000088226, Ube2c, ENSMUSG00000086453, Acot8, Zswim3, Pltp, Mmp9, 1700025C18Rik, Slc35h1, Ocstamp, Trp53rka, ENSMUSG00000085274,
Ncoa3, Gm11464, Gm14267, Trp53rkb, Ddx27, Kcnb1, 1110018N20Rik, Spata2, Ube2v1, Mocs3, Dpm1, ENSMUSG00000093752, Mims2, Aurka, Cstf1, Cass4, Rbm38, Zbp1, Gnas, Prelid3b, Zfp971, Ppp1r3d, Fam217b, Psma7, Ss18l1,
Ogfr, Ythdf1, Tpd52l2, Uckl1, Polr3k, Hey1, Mrps28, Gm17806, Pag1, E2f5, Rbis, Sirpb1b, Pde7a, ENSMUSG00000048106, Hps3, Skil, Zmat3, Gm37123, Mfn1, Ndufb5, Mrpl47, Dcun1d1, ENSMUSG00000085655, Acad9, Zfp267,
Ccna2, Hspa4l, Mfsd8, Abhd18, Gm2011, Larp1b, D3Ertd751e, Sclt1, Gm20402, Nhlrc3, Proser1, Supt20, Exosc8, Alg5, B430305J03Rik, Dhx36, Slc33a1, Gmps, Ssr3, ENSMUSG00000048916, Lxn, Trim59, Golim4, Gm37256, Etfdh,
4930579G24Rik, Tmem144, Gm16000, Mnd1, Trim2, Sh3d19, Pear1, Gpatch4, Mef2d, Smg5, Slc25a44, Ubqln4, Lamtor2, Ssr2, Gm43714, 1500004A13Rik, Ash1l, Dap3, Clk2, Gba1, Gm43737, Thbs3, Mtx1, Krtcap2, Trim46,
Gm15417, Lenep, Flad1, Pmvk, 4632404H12Rik, Ilf2, Snapin, Chtop, Them4, Selenbp1, Rfx5, Gm15265, Mir7013, Pip5k1a, Mir8099-1, Gabpb2, Gm16740, Ctss, Rprd2, Prpf3, Gm26594, Mrps21, C920021L13Rik, Plekho1, Bola1,
H2bc21, H2ac20, H2ac19, Gm20632, ENSMUSG00000106587, ENSMUSG00000105610, Gm42743, Gm20628, H2bc18, ENSMUSG00000064796, Terc, ENSMUSG00000095260, ENSMUSG00000074398, Pex11b, Gm42957, Gphr, Gja5, Gm43075, Prkab2, Pde4dip, Gm5544, Gm42819, Zfp697, Wars2, Gm43121,
Cd2, Sike1, Bcas2, Trim33, ENSMUSG00000084760, Phtf1, Phtf1os, Magi3, ENSMUSG00000000562, Gm53046, Wdr77, Atp5pb, Gm42890, 2010016I18Rik, Kcna3, Csf1, Gstm4, Amigo1, Atxn7l2, Gm12523, Gm43099, Clcc1, Stxbp3, Slc25a24, Gm19391,
Vav3, Prmt6, ENSMUSG00000105509, Extl2, Slc30a7, Vcam1, Cdc14a, Slc72a1, Frrs1, Rwdd3, Dnttip2, ENSMUSG00000057359, Mir760, ENSMUSG00000105057, Bcar3, Arln, 4933405D12Rik, Usp53, Gm43006, Gm42970, Larp7, Zgrf1, Fam241a, Egf, Casp6,
Ostc, Manba, H2az1, ENSMUSG00000105676, Trmt10a, Mttp, Stpg2, Gbp7, Kyat3, Pkn2, 9530052C20Rik, Gm43646, Lmo4, ENSMUSG00000106361, Gm43573, Adgrl2, Usp33, Zzz3, Pigk, Rpl29-ps1, Acadm, Lrriq3, Fpgt, Zranb2, ENSMUSG00000105834,
Srsf11, Lrrc40, Gm43362, Depdc1a, ENSMUSG00000083186, Bpnt2, Fam110b, Rab2a, ENSMUSG00000085558, Ccne2, Virma, Rbm12b2, Tmem64, Decr1, Osgin2, ENSMUSG00000084408, Gm11874, Wwp1, Nkain3, Ccnc, Tstd3, Coq3, Mms22l, Bach2os, Mdn1,
ENSMUSG00000081592, Lyrm2, Zfp292, Aco1, B4galt1, Bag1, Chmp5, Nfx1, Aqp7, Sigmar1, Galt, Il11ra1, Spata31g1, Pigo, Cd72, Arhgef39, Grhpr, 1700055D18Rik, Polr1e, Exosc3, ENSMUSG00000085876, Ncbp1, Tstd2, Trmo, Nans,
Coro2a, Erp44, Invs, ENSMUSG00000081504, Elp1, Abitram, Tmem245, Txn1, E130308A19Rik, ENSMUSG00000073843, Hdhd3, Orm1, Whrn, Tmem268, Tnfsf8, Megf9, C630043F03Rik, Kdm4c, ENSMUSG00000085482, Cntln, Plin2, Mtap, Cdkn2a, Gm22605, Plaa,
Ift74, Mysm1, ENSMUSG00000086251, Gm28096, Fggy, Tm2d1, ENSMUSG00000088548, Dock7, Alg6, Gm12801, Plpp3, Czib, Cpt2, Nrdc, Rnf11, Foxd2, Foxd2os, Gm24045, Lrrc41, Uqcrh, Ccdc163, Mmachc, Tesk2, ENSMUSG00000086417, Urod,
Hectd3, Rnf220, Ipo13, Hyi, Elovl1, Svbp, Smap2, ENSMUSG00000080929, Akirin1, Mycbp, Gm12915, Yrdc, 1110065P20Rik, Cdca8, Airim, Gnl2, Lsm10, Map7d1, Sfpq, Tmem35b, Smim12, Zscan20, Zfp362, Ak2, Bsdc1,
Marcksl1, Fam167b, Tmem234, Eif3i, Fabp3, ENSMUSG00000073752, Zcchc17, Snrnp40, Matn1, ENSMUSG00000080597, ENSMUSG00000083757, Rab42, Sesn2, Eya3, Rpa2, Ahdc1, Gpr3, Slc9a1, Mir5122, Gpatch3, Cep85, Pafah2, Selenon, Man1c1, Ldlrap1,
Pnrc2, Cnr2, Lypla2, Pithd1, Kdm1a, Usp48, Ece1, Hp1bp3, ENSMUSG00000078519, Ddost, Mul1, Pla2g5, Pla2g2e, Micos10, Mrto4, Emc1, Aldh4a1, ENSMUSG00000086159, Padi1, Cplane2, ENSMUSG00000103366, Epha2, ENSMUSG00000048406, Efhd2, Gm29367,
Pdpn, Zfp984, Gm20707, Plod1, 2510039O18Rik, ENSMUSG00000083473, Fbxo6, Exosc10, Gm13203, Pex14, Rpsa-ps12, Pgd, Gm13065, Gpr157, Errfi1, 1700045H11Rik, Dnajc11, Zbtb48, Nol9, Tas1r1, A430005L14Rik, Lrrc47, Tnfrsf14, Pank4, Pex10,
Gnb1, Slc35e2, Mib2, Fndc10, Ccnl2, C1qtnf12, Gm16008, Isg15, Perm1, ENSMUSG00000105800, Pex1, Rbm48, Gatad1, Krit1, Ankib1, Fzd1, Cldn12, Dbf4, Slc25a40, Abcb1b, Gm5106, Phtf2, Tmem60, Rsbn1l, A630072M18Rik,
Ptpn12, Gsap, Orc5, 6030443J06Rik, Srpk2, Tomm7, Klhl7, Cdk5, Prkag2os1, ENSMUSG00000077832, Galnt11, ENSMUSG00000054116, Gm43776, Paxip1, Ube3c, Gm42450, Il6, Tyms, Hadha, Hadhb, Agbl5, Preb, Cad, ENSMUSG00000101678, Gtf3c2,
Eif2b4, Snx17, Ppm1g, Nrbp1, Gm9970, Gm43659, Mrpl33, Gm43852, Ywhah, Slbp, ENSMUSG00000106834, Letm1, Rnf4, Fam193a, Tnip2, Rgs12, Hgfac, Lrpap1, Gm15650, Tada2b, Cfap184, Bloc1s4, Gm43701, Jakmip1, Stx18,
Zbtb49, Lyar, Rab28, Bst1, Qdpr, Lap3, Med28, Rbpj, Tbc1d19, Stim2, Pgm2, Gm42565, Tlr1, Klhl5, Gm42725, Ube2k, Gm43772, Gm43790, ENSMUSG00000084544, Gm43795, Apbb2, Bend4, ENSMUSG00000097840, ENSMUSG00000106832, Atp8a1,
Gm5108, Guf1, ENSMUSG00000107291, Gm42569, Nfxl1, Gm43499, Slain2, Dcun1d4, Snora26, Dancr, Gm43416, Scfd2, Fip1l1, Gm18593, Rest, Gm34648, Stap1, Ythdc1, Grsf1, Gm9958, ENSMUSG00000088075, Btc, G3bp2, Ppef2, Art3,
Ccng2, Gm43147, Bmp2k, Gm9484, Paqr3, Hnrnpdl, Cds1, Abcg3, Lrrc8b, Rps15a-ps5, Rpl5, Pigg, Gm43081, Gtpbp6, Pgam5, Pole, Pus1, Ulk1, Gm42778, Gm42780, Srrd, Hps4, Grk3, 2900026A02Rik, Ficd,
Gm17122, Ssh1, Kctd10, Ube3b, Gltp, Gm57857, Oasl2, Pop5, Rnf10, Rplp0, Gcn1, Pebp1, Med13l, Rbm19, Rasal1, Gm15749, Oas1a, Ptpn11, Trafd1, Gm42020, Acad10, Brap, Myl2, Ppp1cc, Hvcn1,
Gm15846, Mir8115, Kdm2b, A930024E05Rik, Tmem120b, Psmd9, Mlxip, Zcchc8, Kntc1, Rsrc2, Denr, Abcb9, Ogfod2, ENSMUSG00000085433, Mphosph9, Mtrfr, Cdk2ap1, Kmt5a, Rilpl2, Rilpl1, Gm43034, Gtf2h3, Eif2b1, Gm42838, Scarb1,
Dhx37, Gm43752, Aacs, Gm43474, Slc15a4, Stx2, Psph, Cct6a, Nupr2, Vkorc1l1, Rfc2, Eif4h, ENSMUSG00000072573, Tbl2, Nsun5, Pom121, Por, Tmem120a, Polr2j, Fis1, Plod3, Vgf, Trim56, Srrt, Slc12a9,
Gm43012, ENSMUSG00000106237, Tfr2, Mospd3, ENSMUSG00000105408, Nyap1, Pilra, Zkscan1, Zfp113, Lamtor4, Fam20c, Sun1, Get4, Gpr146, ENSMUSG00000064694, Mad1l1, Lfng, Gm43703, Ttyh3, Gna12, Actb, Spdye4b, Rbak, Zfp12, Zdhhc4,
ENSMUSG00000089889, Kdelr2, Gm20635, Eif2ak1, Trrap, Smurf1, Zkscan14, Rnf6, Cdk8, Rasl11a, Lnx2, D5Ertd605e, Pan3, Slc7a1, 2210417A02Rik, ENSMUSG00000087647, Hsph1, ENSMUSG00000106674, Fry, Brca2, Bet1, Pon2, Slc25a13, Sem1, Sdhaf3,
Gm26774, Asns, Mios, Glcci1, A430035B10Rik, Mdfic, Lsm8, ENSMUSG00000106874, Ing3, Ndufa5, Asb15, Rbm28, Calu, Smkr-ps, Gm13844, Mkln1, Mkln1os, Exoc4, Gm1401, Akr1b10, Tmem140, Wdr91, Fmc1, 1700025N23Rik, Mkrn1,
Gm10244, Ndufb2, Gm16272, Mrps33, Clec5a, Gm44284, Gm25283, Rny3, Rny1, Pdia4, Zfp212, Repin1, Gm44965, ENSMUSG00000107574, Malsu1, Igf2bp3, Tra2a, Gsdme, Hnrnpa2b1, Cbx3, Hoxa4, Tax1bp1, Gm43966, Mturn, Gm28402,
Lsm5, Ppm1k, Pyurf, Lancl2, Vopp1, Vmn1r21, ENSMUSG00000107968, ENSMUSG00000088832, Il12rb2, Gm4761, Rnf103, Kdm3a, Mrpl35, Immt, Gm44771, St3gal5, 0610030E20Rik, Rnf181, Dnah6, Suclg1, Gm44202, Hk2, Loxl3, Dok1, ENSMUSG00000079511,
Ccdc142, Mrpl53, ENSMUSG00000087578, Mogs, Wbp1, Gm44287, Dctn1, B230319C09Rik, Stambp, Tex261, Zfp638, ENSMUSG00000072950, Tprkb, Nat8f1, Timcc, Snrpg, Gm28720, Gm43936, ENSMUSG00000093162, Gm44417, Copg1, Hmces, Gm26636, Rpn1, Gata2,
Abtb1, Gm15612, Mcm2, Tpra1, Plxna1, Txnrd3, Aldh1l1, Slc41a3, Gm44123, Ccdc174, Gm44712, Rbsn, Uba3, Frmd4b, ENSMUSG00000084547, Gm20696, Eif4e3, Gm44045, Shq1, Crbn, Edem1, Oxtr, Rad18, Brpf1, Gm43935,
Creld1, Emc3, Fancd2, Vhl, Sec13, Tsen2, Mkrn2, Raf1, ENSMUSG00000107994, Tmem40, Zfand4, Gm44103, Marchf8, Gm44957, Gm44154, Rasgef1a, Csgalnact2, Zfp248, Zfp9, Wnt5b, Rad52, ENSMUSG00000097831, Bid, Usp18, Clec4a4,
Pex5, C1s1, Lpcat3, Atn1, Gm45234, Cdca3, Usp5, Ptms, Lpar5, Chd4, Mir7045, Ndufa9, Akap3, Rad51ap1, Ccnd2, Cracr2a, Itfg2, ENSMUSG00000107946, Gm44067, Clec2f, Clec2d, Gm43914, Gm6590, Gm17088, ENSMUSG00000108196,
Gpr19, 2810454H06Rik, Lockd, Ddx47, Hebp1, Wbp11, Eps8, C2cd5, Gm44428, Rassf8, ENSMUSG00000085658, Gm44086, Itpr2, Fgfr1op2, Ints13, Tm7sf3, Klhl42, Ccdc91, ENSMUSG00000072660, Gm17216, Sinhcaf, Dennd5b, Resf1, ENSMUSG00000107985, Leng1,
Gm15929, Rps9, Pirb, Leng9, ENSMUSG00000083309, Gm15931, Ppp1r12c, Ppp6r1, Gm44878, Kmt5c, Gm24537, Isoc2a, Zfp628, Sbk2, Sbk3, Zfp784, Zfp580, U2af2, Gm45133, Rasl2-9, Gm36371, Zfp444, Zfp110, 1810019N24Rik, Zfp446,
Zbtb45, Nop53, ENSMUSG00000093249, Bicra, Gm45409, C5ar1, Bbc3, Zc3h4, Arhgap35, Dact3, 9330104G04Rik, Ccdc61, ENSMUSG00000086533, Sympk, Foxa3, Trappc6a, Bloc1s3, Nkpd1, Zfp296, Clasrp, Zfp61, Zfp94, Irgc, Gm44970, Zfp574,
ENSMUSG00000108523, Zfp526, Gsk3a, Erf, Cic, Pafah1b3, Dmac2, Bckdha, Exosc5, Tgfb1, Rab4b, Sptbn4, Blvrb, Prx, Zfp59, Zfp607a, Psmc4, Gm44744, Timm50, Paf1, Med29, Nccrp1, Pak4, Mrps12, Sars2,
Rinl, Fam98c, ENSMUSG00000099098, Zfp790, Zfp383, Tbcb, Polr2i, 1700020L13Rik, Wdr62, E130208F15Rik, ENSMUSG00000109467, Lin37, Cox6b1, Rbm42, Gm44662, Usf2, Gm17077, Pdcd2l, Garre1, Pepd, ENSMUSG00000093153, Gm35611, Uri1, Zfp619, AI987944,
Gm17102, Siglecf, Etfb, Etfbl, Zfp175, Gm44818, Ceacam18, 1700028J19Rik, 2410002F23Rik, Gm28496, Shank1, 1700008O03Rik, Napsa, Akt1s1, Tbc1d17, Mir707, Ap2a1, Irf3, Bcl2l12, Prr12, Fcgrt, Mir7055, Slc6a21, Trpm4, Ppfia3,
Mtag2, Gm45619, Snrnp70, Bax, Nomo1, Sergef, Gm5331, Ldha, Gm45737, Zdhhc13, ENSMUSG00000109203, ENSMUSG00000108950, E030018B13Rik, Fan1, Nsmce3, Gm44752, Arrdc4, Chaserr, Det1, ENSMUSG00000108791, Isg20, Mfge8, Gm44950, Cib1, Gdpgp1,
Unc45a, Blm, Wdr73, Sec11a, Zfp592, Gm44899, Rps17, ENSMUSG00000109401, Ramac, 3110040N11Rik, Gm45845, Gm45016, ENSMUSG00000030636, Stard5, Gm16638, Mesd, Gm49493, Abhd17c, ENSMUSG00000097016, Gm22177, ENSMUSG00000109341, Gm45220, Tmem126b, Ccdc90b, Ankrd42,
Gm37008, Rab30, ENSMUSG00000074024, Gm15413, Nars2, C230038L03Rik, Gab2, B3gnt6, Emsy, ENSMUSG00000109002, Chrdl2, Kcne3, Gm34821, Pgm2l1, Gm37716, Plekhb1, Arhgef17, Atg16l2, ENSMUSG00000073985, Folr1, ENSMUSG00000093388, Numa1, Xntrpc, Rnf121, Xndc1,
Rrm1, Or52b4i, Trim6, ENSMUSG00000052749, Trim30d, Gm22504, ENSMUSG00000086414, Nlrp10, Eif3f, Snora3, Akip1, Tmem9b, 4930431P19Rik, Zfp143, ENSMUSG00000073867, Wee1, Swap70, Gm9064, B430319F04Rik, Lyve1, Ctr9, Eif4g2, Zbed5-ps, Gm15994, Btbd10,
Copb1, Psma1, ENSMUSG00000084492, Gm45153, Rps15a, Ccp110, Gm44550, Thumpd1, Rexo5, Eri2, Slc68a2, Cdr2, Dctn5, Palb2, Gm44745, Rbbp6, ENSMUSG00000108452, Lcmt1, Kdm8, Il4ra, Il21r, Sh2b1, Bola2, Slx1b, Gdpd3,
Tlcd3b, Cdipt, Cdiptos, Qprt, Zfp553, Zfp771, ENSMUSG00000108760, Zfp747l1, Zfp764l1, ENSMUSG00000108663, Rnf40, Cfap119, ENSMUSG00000099579, Zfp629, Setd1a, Hsd3b7, Zfp646, Bckdk, Tial1, Gm32816, ENSMUSG00000108614, Mcmbp, Sec23ip, Gm44672, 2310057M21Rik,
Pstk, Acadsb, Ikzf5, Bub3, Oat, Lhpp, Abraxas2, Zranb1, 9430038I01Rik, Gm16201, Mir202, ENSMUSG00000085354, Mir7686, Ifitm2, Gm45717, Ifitm3, Hras, Lrrc56, Rassf7, Mir210, Gatd1, Slc25a22, Dusp8, ENSMUSG00000109958, Ifitm10,
Gm49369, Syt8, Mrpl23, Nadsyn1, Gm16180, Arhgef18, Pex11g, Xab2, Pet100, Stxbp2, Map2k7, Gm49320, Snapc2, Timm44, Ccl25, Elavl1, Zfp958, Shcbp1, ENSMUSG00000110245, A230072I06Rik, ENSMUSG00000081951, Slc9d1, Dcun1d2, ENSMUSG00000107742, Upf3a,
Xkr5, Gm10060, Thsd1, Mrps31, Gm45453, Ikbkb, Kat6a, Gins4, Kcnu1, Hgsnat, Fnta, Rnf170, Hook3, Gm45692, Thap1, Gm31898, Zfp703, Leprotl1, Gm29243, Tnks, Mfhas1, Fgf20, Micu3, Mir7666, Vps37a,
Cnot7, Slc7a2, Ufsp2, Cfap96, Snx25, Gm15634, Slc25a4, Casp3, Primpol, Rwdd4a, Trappc11, Wwc2, Spcs3, Sap30, ENSMUSG00000110289, ENSMUSG00000109797, ENSMUSG00000045746, Palld, Msmo1, Klhl2, Tma16, Naf1, Ints10, Lpl, Zfp964,
Zfp963, Lpar2, Slc25a42, Upf1, Crtc1, Uba52, Ell, Rab3a, Ifi30, ENSMUSG00000110575, Map1s, Use1, Ankle1, Dda1, Mvb12a, Zfp709, Eps15l1, Gm45779, Cherp, Med26, Hmox1, Prmt9, Tmem184c, ENSMUSG00000094594, Anapc10,
Abce1, Smarca5, Gab1, ENSMUSG00000109587, Noazfp, Gm45449, Tbc1d9, ENSMUSG00000074228, Elmod2, Dnajb1, Gipc1, Prkaca, Il27ra, Brme1, Cc2d1a, Mri1, Cacna1a, G430095P16Rik, Gadd45gip1, Rad23a, Mast1, Prdx2, Rnaseh2a, Thsd8, Junb,
Wdr83, Wdr83os, Man2b1, Zfp791, Vps35, Dnaja2, Cnep1r1, Cyld, Aktip, Rpgrip1l, Fto, ENSMUSG00000109669, Mt2, Gm45774, Mt1, Herpud1, Gm15890, ENSMUSG00000097194, Cpne2, Psme3ip1, Rspry1, Cx3cl1, Kifc3, Usb1, Zfp319,
Cfap20, Setd6, Tradd, Fbxl8, Tppp3, Edc4, Pskh1, Ctrl, Gm16156, Gm45752, Nfatc3, Pla2g15, Slc7a6, Smpd3, Pdf, Cyb5b, Nqo1, Psmd7, Ddx19b, Pdpr, Tmem170, Adat1, Kars1, Terf2ip, Nudt7,
Clec3a, Atmin, Plcg2, Mphosph6, ENSMUSG00000074065, Mbtps1, Taf1c, Meak7, A330074K22Rik, 1700016A09Rik, Gins2, ENSMUSG00000097773, Cox4i1, Emc8, Gm27021, Fbxo31, Map1lc3b, Klhdc4, ENSMUSG00000077421, ENSMUSG00000110631, Gm37497, Banp, Gm27011, Zfpm1, Mvd,
Snai3, Piezo1, Trappc2l, Galns, Spg7, Rpl13, ENSMUSG00000064450, Zfp276, Fanca, Def8, Nup133, Gm45890, Abcb10, Pgbd5, Cog2, Sprtn, Exoc8, Egln1, Irf2bp2, Rbm34, Nrp1, Mir1903, Gm11168, Cwf19l2, Casp4,
Dcun1d5, Dync2h1, Mmp1a, Ccdc82, Phxr4, Endod1, Mre11a, Ankrd49, Gm47154, Panx1, Taf1d, Cep295, Slc36a4, Fat3, Zfp560, ENSMUSG00000110910, Zfp426, Zfp266, Fbxl12os, Gm48069, Fbxl12, Ubl5, S1pr2, Mrpl4, Pde4a,
ENSMUSG00000097439, Atg4d, Qtrt1, Gm16853, Carm1, Spc24, Dock6, Swsap1, Epor, Ecsit, Anln, Dpy19l1, Gm47772, Snx19, ENSMUSG00000111109, ENSMUSG00000111673, Nfrkb, Ets1, Rpusd4, Sir2l1, Hyls1, Pate2, Stt3a, Gm26787, Tbrg1,
Or8g37, Zfp202, Gm48129, ENSMUSG00000096114, Oaf, H2ax, ENSMUSG00000105072, Gm48853, Vps11, Hyou1, ENSMUSG00000111088, Rps25, Trappc4, ENSMUSG00000060380, Gm47204, Bcl9l, Gm47205, Kmt2a, ENSMUSG00000110773, Atp5mg, ENSMUSG00000111082, Pcsk7, Rnf214, Gm48529, Sidt2,
Pafah1b2, Gm47198, Gm47197, Dlat, Alg9, Ppp2r1b, Sik2, Fdx1, Zc3h12c, Dmxl2, Ireb2, Fbxo22, Scaper, Gm7435, ENSMUSG00000097111, Cimap1c, Imp3, Man2c1, Man2c1os, Commd4, Scamp5, Scamp2, Edc3, Pml, Nptn,
Bbs4, Arih1, Hexa, ENSMUSG00000111147, Paqr5, ENSMUSG00000088743, Glce, Mir5133, ENSMUSG00000111232, Anp32a, Pias1, ENSMUSG00000094201, Map2k5, Smad3, Rpl4, Zwilch, Tipin, ENSMUSG00000095892, Clpx, ENSMUSG00000111092, Zfp609, Trip4, Herc1, Aph1b, Tpm1,
Rora, Ice2, ENSMUSG00000104432, Rfx7, 4930509E16Rik, Gm44503, Dnaaf4, ENSMUSG00000096559, Rsl24d1, Arpp19, ENSMUSG00000098888, Elovl5, Filip1, Sh3bgrl2, Bckdhb, Gm36278, Tent5a, Dop1a, Rwdd2a, Pgm3, Snhg5, Gm10634, Mthfsl, Gm47410, Plscr4,
Xrn1, ENSMUSG00000097777, Gk5, Tfdp2, ENSMUSG00000056418, Rasa2, Spsb4, Slc25a36, Pik3cb, Armc8, Slc35g2, Ppp2r3a, Cep63, Anapc13, Dnajc13, Gm37563, Nudt16, Twf2, Alas1, Gm33564, Poc1a, Dusp7, Rpl29, Abhd14b, Parp3,
Gm17040, Tusc2, Hyal2, Gm9917, Gnai2, Gnat1, Rbm5, Rbm6, Mon1a, Rnf123, Apeh, Qars1, ENSMUSG00000092915, Mir191, Wdr6, Camp, Cdc25a, Dhx30, Mir6236, Rp31-ps19, Mlh1, Epm2aip1, Gm47950, Bcl2a1c, 4930520O04Rik,
Stt3b, Cmc1, Gm17399, Plcd1, Acaa1a, Xylb, Acvr2b, Wdr48, Gm2449, Gorasp1, Ttc21a, Slc25a38, Trak1, Zfp445, 1110059G10Rik, Kif15, Sacm1l, Lztfl1, Gm17020, ENSMUSG00000110834, Flicr, Prickle3, Gm14703, Gpkow, Wdr45,
Gm45208, Rbm3, Rbm3os, Otc, Mid1ip1, Bcor, Atp6ap2, 5730405O15Rik, Gpr34, Cask, Fundc1, Kdm6a, Uba1, Cdk16, Mir5617, Syn1, Uxt, A230072C01Rik, Gm14541, Ube2a, Nkrf, Upf3b, Lamp2, C1galt1c1, Xiap,
Gm37564, Zfp280c, Phf6, ENSMUSG00000087365, Rtl8a, Ints6l, Arhgef6, Rbmx, Fmr1, ENSMUSG00000098736, Tmem185a, ENSMUSG00000085284, Naa10, Irak1, Mir718, Mir5132, Mecp2, ENSMUSG00000064981, Mir7091, Tafazzin, Mtcp1, Brcc3, Cmc4, Tbl1x, Gm14742,
Prrg1, Gk, Tasl, Pola1, Zfx, Eif2s3x, Klhl15, ENSMUSG00000109459, Msn, Ophn1, Snx12, Taf1, Rtl5, Rps4x, ENSMUSG00000099126, Rlim, Pbdc1, Chmp1b2, Tent5d, 2810403D21Rik, Brwd3, Sh3bgrl, Cstf2, Cenpi, Tceal8,
Slc25a53, Fam199x, Vcf2, Apex2, Fam120c, A230072E10Rik, Hsd17b10, Kdm5c, Klf8, Nbdy, ENSMUSG00000109128, Sat1, Pdha1, Cdkl5, Reps2, Ctps2, Zrsr2, Pir, Rab9, Tmsb4x, Arhgap6, Eif2s3y, Uty
